# pyrophosphatase activity

Organism: Dictyostelium discoideum
Source: Gene Ontology annotations
Aspect: molecular function
Further genes annotated only to more specific terms: 529
Evidence codes: IEA electronic annotation

Catalysis of the hydrolysis of a pyrophosphate bond (diphosphate bond) between two phosphate groups.

Genes annotated directly (3):
- DDB_G0286883 (NUDIX hydrolase family protein): enables, IEA
- DDB_G0288039 (hypothetical protein): enables, IEA
- udkC (adenylate cyclase domain-containing protein): enables, IEA

Identifier: GO:0016462
Parent terms: is a hydrolase activity, acting on acid anhydrides, in phosphorus-containing anhydrides
Child terms with annotated genes: inorganic diphosphate phosphatase activity (1); dinucleotide phosphatase activity (5); diphosphoinositol-polyphosphate diphosphatase activity (2); bis(5'-nucleosyl)-tetraphosphatase activity (2); coenzyme A diphosphatase activity (1); nucleoside diphosphate phosphatase activity (2); ribonucleoside triphosphate phosphatase activity (505); ADP-sugar pyrophosphatase activity (1); DNA 5'-adenosine monophosphate hydrolase activity (1); mRNA 5'-diphosphatase activity (1); nucleoside triphosphate diphosphatase activity (5); ADP-ribose diphosphatase activity (4); bis(5'-adenosyl)-triphosphatase activity (1); isoprenoid diphosphate phosphatase activity (1); mRNA 5'-triphosphate monophosphatase activity (1); 5'-(N(7)-methylguanosine 5'-triphospho)-[mRNA] hydrolase activity (4)
